opercular artery
Danio rerio, Alliance of Genome Resources curated wild-type expression

The opercular artery arises from the hyoid stump on the first aortic arch, then follows the lateral margin of the operculum (gill covering) ventrally to reconnect into the proximal part of the first aortic arch.

Identifier: ZFA:0005022
Synonyms: ORA
Parent terms: is a anatomical entity; is a artery
Aspect: zebrafish anatomy

Genes expressed here (2):
- gja5a (gap junction protein, alpha 5a): (Larval:Day 4, RNA in situ) PMID:14704230
- kdrl (kinase insert domain receptor like): (Larval:Day 4, RNA in situ) PMID:12011329
